Gene list: HMGB3
Species: Homo sapiens
Database: Harmonizome dataset Pathway Commons Protein-Protein Interactions
Description: high mobility group box 3. This gene encodes a member of a family of proteins containing one or more high mobility group DNA-binding motifs. The encoded protein plays an important role in maintaining stem cell populations, and may be aberrantly expressed in tumor cells. A mutation in this gene was associated with microphthalmia, syndromic 13. There are numerous pseudogenes of this gene on multiple chromosomes. Alternative splicing results in multiple transcript variants. [provided by RefSeq, Jul 2014] (NCBI Entrez Gene Database, 3149)
Link: http://www.ncbi.nlm.nih.gov/gene/3149
Set type: interacting protein
Association: protein-protein associations from low-throughput or high-throughput protein-protein interaction data
Measurement: association by data aggregation

Genes (650):
PARP2, RPL3, SF3B2, PKNOX1, CPSF2, LSM2, POLR2B, RPL35, MTA3, USP39, LIN28B, EIF3M, USP7, EIF3C, DDX17, SLIRP, POLB, TSN, PUF60, GAR1, DDX55, MATR3, HNRNPD, DDX5, LSM7,
YWHAH, EML4, HSDL2, SNRPE, S100A8, CWC27, SRSF9, DDX42, DDX47, CCDC124, LIG3, HNRNPDL, MARS1, SCRN1, SREK1, SRP9, RFC1, NOC4L, RPS23, HSPA7, PUS1, MSI2, YBX3, FUBP3, CGGBP1,
NR2F1, TERF2, EPB41L2, PABPN1, RALY, POLR3C, H1-0, POLD3, NUDT21, TFPI, MBD2, PCNA, PSIP1, SAP130, SUPV3L1, RPS28, UBA52, YEATS2, CSNK2B, ZBTB7B, RBM4, MRPS2, LDHA, SMU1, ZRANB2,
ZC2HC1A, CLOCK, XRCC6, RPL4, SET, HNRNPM, POLG2, ASPH, TRMT112, IGF2BP2, THYN1, DDX46, DKC1, RPL8, MCM5, RPL37, IK, TOX4, FUS, ARID3B, VRK1, ARID3A, DRG1, SMARCC1, AZU1,
RPA3, NME1, HNRNPA1, RPS3, APEX1, LRPPRC, CSTF3, EHHADH, HMGB1, CSTF1, KLF16, TFAM, PDIA4, PUS7, EIF4G1, SF3B4, CWF19L1, HDAC1, PRMT1, BUD23, RPS27, DECR1, PABPC1, CSDE1, CIRBP,
EPRS1, MOGS, PCBP2, GPATCH4, NAA38, SRSF6, DIS3, U2AF2, ERH, ABT1, CCT3, SNRNP200, RPS13, RBMX, SERBP1, MRPS12, SRSF11, TFAP4, ILF3, ACOT9, RPS7, PRDM16, TRMT6, RPS14, RPL24,
MTCL3, RPL18, SNRPC, DDX3X, UHRF2, NONO, PRRC2A, SUPT5H, IMP3, WIZ, TAF15, RPS4Y2, HSPA8, CNBP, EIF2S2, GTF2B, GLUD1, POLR3H, FOXK2, XRCC1, RPS4X, GPKOW, PIP4K2A, PSPC1, RPS17,
DDX3Y, SF3A1, RFC3, SMARCE1, HNRNPLL, CTBP1, PDF, H1-10, HNF4A, RBM3, PPP1R8, RPL17, KCNAB2, TSLIG3A, THAP11, CELF1, HNRNPL, IGF2BP1, TIA1, RPS6, MDM2, KHDRBS1, FUBP1, CCT7, GTF2I,
LUC7L, PAFAH1B1, SOX15, RBMS1, DDB2, PRKDC, SNRPD2, MGMT, TFCP2, RPL32, DDX18, KIFC1, MNDA, BYSL, U2AF1, RSL1D1, METAP2, GTF2F2, NUCLEOLIN, HNRNPH3, ARRB1, RPS12, EIF3D, SRSF5, SSBP1,
RTRAF, POLR2C, NR2F2, CSTF2, RNMT, ZBTB7A, DDX6, H4C6, FIP1L1, NSUN2, RFC2, KHSRP, SRSF2, H1-5, HDLBP, USP10, POLR3E, POLR2E, ABCF1, ZC3HAV1, G3BP2, MYBBP1A, NAV3, RTCB, AUH,
MRPS9, LUC7L3, PTBP1, NUSAP1, LARP1, RPL36A, TSLIG2, NOP9, A1CF, RPL6, USF2, CMSS1, MGME1, CMAS, NFAT5, IPO9, LSM14B, FN1, RBM27, H1-3, H1-1, DR1, TSR1, HMGA1, SP1,
RPS26, ZC3H15, POLR3B, BTAF1, RAD50, RPL19, HNRNPC, RPL23A, HSPA1B, LUC7L2, RPN1, XRN2, HNRNPU, EIF2S1, MRPS23, SSB, QARS, DPY30, ARID1A, HEXIM1, RBM14, TRIM28, COBLL1, RPP30, TBL2,
SF3B5, CDC5L, TRA2B, DHX16, ZC3H4, NUDT16, GTF2E2, MPG, EIF3B, PLK1, TJP1, PPP6R3, SCAF4, RPS15A, IARS1, AP2A1, KARS1, POLE2, SYNCRIP, HNF1A, SNRNP70, ALYREF, GTPBP1, TUBA1C, CABIN1,
MSH3, ZFP91, SMARCAL1, EIF4E, RECQL, CAPRIN1, DHRS2, CELF2, SYNE1, RFC4, KPNB1, ESF1, RPL31, DHX38, SRSF3, VARS2, EIF4B, LSM3, TRIM25, NR2F6, DENR, IGF2BP3, HPF1, BRCA1, PBXIP1,
YBX1, NFIA, EIF3F, CLPB, TIAL1, EMG1, AIMP2, CPSF6, HKDC1, CCT6A, CCT2, PRPF6, POLD1, POLD2, RRP12, GSS, RBM17, EIF2S3, ZHX3, SF3B1, ASF1A, LSM6, ACLY, EXOSC6, ALKBH2,
RAN, NELFB, ELAVL1, IMPDH2, TUBB, SF3A3, DIS3L2, PEG10, FASTKD2, SATB1, SRP14, RPS2, HNRNPAB, TERF2IP, PECR, ACAT2, RPL26, CCDC86, DDX1, MCM3, SMARCA5, ATF2, API5, OLA1, RARS1,
HNRNPA0, EXOSC4, MICU1, IQGAP1, UBAP2L, FEN1, PCBP1, RPA2, NFATC2, AIMP1, LSM1, KPNA2, MDC1, RBM15, CCDC59, SMARCB1, DDB1, PEG3, CTSG, HNRNPA3, EIF5B, POLR3F, CPSF3, FXR1, EIF3L,
BCLAF1, NARS1, TDP1, DUS3L, KCNAB1, RPS24, CKAP5, ESRRA, ARID2, TTN, SNRPD1, CAMSAP3, NELFCD, CPSF1, SDAD1, HNRNPR, APTX, GUF1, RPS8, RPS9, MARK2, FTSJ3, CHRAC1, NMT1, HP1BP3,
RCC1, ADD1, POLRMT, SFPQ, PATL1, PES1, DDX21, DNAJC9, LRRC47, POU2F1, RPL22, RPL27A, CNP, RBM42, BRD7, NPLOC4, XRCC5, DDX39B, PGD, CPSF7, MCTS1, PATZ1, FARP1, H3-3A, ZNF335,
EHMT2, SGPL1, CCT5, ILF2, SOX9, SNRPA1, NOB1, MTDH, SCAF11, INO80E, NFATC2IP, HSPA9, HNRNPF, RPS25, DTYMK, NFIC, HMGB2, LRRC59, TOP1, SSRP1, CAND1, RFC5, PRP4K, SRSF4, XPA,
RPA1, RBM39, ANXA1, ADD3, EFTUD2, RNASEH1, DHX15, P4HB, DRAP1, TRMT2A, FBL, EWSR1, RBM19, EIF3I, HNRNPH1, TTF2, THRAP3, MAZ, SART1, POLR3A, ALDH7A1, MIDEAS, RPL26L1, LSM14A, MARCKS,
PTBP3, RPS3A, PRPF19, MTREX, AKAP8, U2SURP, BANF1, NME2, SRSF7, EIF3A, PAPSS1, STRAP, POLR1C, HNRNPK, HDAC2, DARS1, TFCP2L1, SPATS2L, NXF1, UBC, HNRNPA2B1, TARDBP, DNAJC8, PARP1, UHRF1,
POLG, DHX9, TCP1, TMEM214, GEMIN5, SRPRA, DDX19A, SIN3B, PPP1R10, DDX54, DBR1, TRMT61A, HEXIM2, SRSF1, FOXK1, PPP1CA, PA2G4, NELFA, RASAL3, NOLC1, ATIC, LAD1, TFB2M, RBM10, TSLIG3B,
UBXN1, NOA1, CCT4, RNASE3, EIF4A1, H1-2, CCAR1, MACF1, EIF4H, POP1, ERI1, ZCCHC8, CENPV, RPL38, ME2, MAP4, H1-4, TJP2, POLR2H, MARCKSL1, ANXA2, C19orf53, SRRT, MPHOSPH10, NGEF,
RPL23, HMGA2, MORF4L2, SNRPB2, PRPF8, SNRPD3, MSH2, RPS10, LYZ, HS2ST1, RAMAC, SP3, SND1, PNKP, GTPBP10, POP5, RPS4Y1, EHMT1, RPS29, CTCF, DNTTIP1, SMARCC2, POLR3D, RPL5, METTL17,
MSH6, REPIN1, DAZAP1, CHCHD1, EXOSC7, SUB1, GRSF1, G3BP1, TOPBP1, RPS11, ZNF462, CTNND1, ZNF787, RBM12, YTHDF2, FGFBP1, SF3B3, PRPF31, SNRPA, RPS18, PLOD1, MPO, DECR2, UBP1, ZZZ3
